energy homeostasis
Xenopus laevis, Gene Ontology annotations

Any process involved in the balance between food intake (energy input) and energy expenditure.

Identifier: GO:0097009
Parent terms: is a multicellular organismal-level homeostasis
Aspect: biological process
Evidence codes: IEA electronic annotation; ISS sequence or structural similarity

Genes annotated directly (3):
- foxo1.L (forkhead box O1 L homeolog): acts upstream of or within, ISS PMID:22510882
- ampd3.S (adenosine monophosphate deaminase 3 S homeolog): acts upstream of or within, IEA
- ampd2.S (adenosine monophosphate deaminase 2 S homeolog): acts upstream of or within, IEA

Genes annotated directly: acts upstream of or within, ISS (4):
tsku.L, tsku.S, flcn.S, metrnl.L
